Organism: Homo sapiens
Source: GeneSigDB
Tissue: Intestine
Study organism: Human
Platform: Custom cDNA Array
Source paper: PMID 15273739, SuppTable11

Genes (129):
ACOT7 AGT AHCY ALG3 ANKRD52 ANXA1 ANXA2 ANXA5 ARHGAP23 ARHGDIB ATP1B3 BIRC5 C19orf53 C1orf198 CBX3 CCT2 CCT5 CCT6A CD74 CD81 CDC20 CDC25B CLDN7 CLNS1A COL1A1
COL1A2 COL3A1 COL4A1 COL4A2 CTSB DCAF13 DDX47 DPYSL2 EIF4A3 ENC1 ENO1 ETV4 FARSA FBL FERMT1 FN1 GAPDH GDF15 GNAI2 GNPDA1 GPRC5A GPX1 GPX4 GTF2A2 GTF2B
HMGA1 HMGB2 HSPB1 HSPD1 IFITM1 IFITM2 IGHG3 IMPDH2 IRAG1 ISG15 ISLR ITGA2 ITGB1 KCNA3 KIF15 KRT7 LAPTM4B LCP1 LMNA LY6E MIF MLEC MMP7 MSH6 MSLN
MTX1 MUM1 MYO5B NAA20 NAMPT NAT10 NME1 NNMT NOD1 NOL8 NPNT NRARP OLFM4 PARP1 PARP14 PDLIM1 PHB1 PMEPA1 PON2 PPM1G PPT1 PRC1 PRDX4 PRKDC PRMT1
RBM42 RCN1 RPL18 RPL22L1 RPL28 RPL30 RPS15 S100A10 SDCCAG8 SEM1 SERPING1 SHMT2 SLC20A1 SPARC STMN1 STOM TFF3 TGFBI TGIF2 TIMP1 TMEM176A TPD52L2 TPSB2 TRMT1 TYW3
UBE2I USP11 YDJC ZYX

Signature: Intestine_Jinawath04_153genes
SuppTable 1. 153 Up-regulated gene in diffuse-type gastric cancer
